Organism: Macaca mulatta
Source: Gene Ontology annotations
Aspect: molecular function
Evidence codes: IEA electronic annotation

Genes annotated directly (2):
- FCMR (Fc mu receptor): enables, IEA
- PIGR: enables, IEA

GO term: polymeric immunoglobulin binding
Binding to a J-chain-containing polymeric immunoglobulin of the IgA or IgM isotypes.
Identifier: GO:0001790
Parent terms: is a immunoglobulin binding
